Organism: Mus musculus
Source: DIANA-TarBase v9

Targets supported by HITS-CLIP (16):
- Actr1a (ARP1 actin-related protein 1A, centractin alpha)
- Alpk2 (alpha-kinase 2)
- Atp1b1 (ATPase, Na+/K+ transporting, beta 1 polypeptide)
- Elavl1 (ELAV like RNA binding protein 1)
- Pcdh7 (protocadherin 7)
- Phf14 (PHD finger protein 14)
- Prep (prolyl endopeptidase)
- Prune2 (prune homolog 2)
- Ralgapb (Ral GTPase activating protein, beta subunit (non-catalytic))
- Rock1 (Rho-associated coiled-coil containing protein kinase 1)
- Strip2 (striatin interacting protein 2)
- Supt6 (SPT6, histone chaperone and transcription elongation factor)
- Tln1 (talin 1)
- Usp2 (ubiquitin specific peptidase 2)
- Wapl (WAPL cohesin release factor)
- Zfp276 (zinc finger protein (C2H2 type) 276)

microRNA: mmu-miR-3057-5p
